Organism: Mus musculus
Source: MSigDB 2026.2.Mm, Mammalian Phenotype Ontology

Members (29):
- Efnb2 (ephrin B2)
- Mapk7 (mitogen-activated protein kinase 7)
- Plxnd1 (plexin D1)
- Nkx2-5 (NK2 homeobox 5)
- Cdh5 (cadherin 5)
- Sema3e (sema domain, immunoglobulin domain (Ig), short basic domain, secreted, (semaphorin) 3E)
- Flna (filamin, alpha)
- Mib1 (MIB E3 ubiquitin protein ligase 1)
- Acvrl1 (activin A receptor, type II-like 1)
- Krit1 (KRIT1, ankyrin repeat containing)
- Wasf2 (WASP family, member 2)
- Pik3ca (phosphatidylinositol-4,5-bisphosphate 3-kinase catalytic subunit alpha)
- Ptprb (protein tyrosine phosphatase receptor type B)
- Tbx6 (T-box 6)
- Myl7 (myosin, light polypeptide 7, regulatory)
- Ovol2 (ovo like zinc finger 2)
- Ptprj (protein tyrosine phosphatase receptor type J)
- Bcas3 (BCAS3 microtubule associated cell migration factor)
- Hif1a (hypoxia inducible factor 1, alpha subunit)
- Apela (apelin receptor early endogenous ligand)
- Eng (endoglin)
- Rasa1 (RAS p21 protein activator 1)
- Piezo1 (piezo-type mechanosensitive ion channel component 1)
- Poglut1 (protein O-glucosyltransferase 1)
- Foxo1 (forkhead box O1)
- Zfp36l1 (zinc finger protein 36, C3H type-like 1)
- Pofut1 (protein O-fucosyltransferase 1)
- Adam10 (a disintegrin and metallopeptidase domain 10)
- Fkbpl (FK506 binding protein-like)

Set: MP_ABNORMAL_INTERSOMITIC_VESSEL_MORPHOLOGY
any structural anomaly of the primary blood vessel sprouts that originate from the dorsal aorta and posterior cardinal vein and align dorsoventrally at the myotomal boundaries between somites
Exact source: MP:0012253
